Disease: Nail-patella-like renal disease
Species: Homo sapiens
Database: Orphanet rare diseases and associated genes
Description: A rare genetic glomerular disease characterized by variably severe nephropathy with microscopic hematuria and proteinuria, in the absence of nail and bone abnormalities. Characteristic ultrastructural findings are irregular thickening and moth-eaten appearance of the glomerular basement membrane with focal deposition of type III collagen fibrils.
Identifier: ORPHA:2613
Parent terms: is a Disorder with multisystemic involvement and glomerulopathy

Associated genes (1):
- LMX1B (LIM homeobox transcription factor 1 beta): disease-causing germline mutation(s), PMID:25713721 PMID:24042019
